# Epidural hemorrhage

Organism: Homo sapiens
Source: Human Phenotype Ontology gene annotations

Hemorrhage occurring between the dura mater and the skull.

Genes with this phenotype in their diseases (6):
- F8 (coagulation factor VIII): Moderate hemophilia A (ORPHA:169805, very rare); Severe hemophilia A (ORPHA:169802, occasional)
- FGA (fibrinogen alpha chain): congenital afibrinogenemia (OMIM:202400, 1/10)
- FGB (fibrinogen beta chain): congenital afibrinogenemia (OMIM:202400, 1/10)
- FGG (fibrinogen gamma chain): congenital afibrinogenemia (OMIM:202400, 1/10)
- IPO8 (importin 8): VISS syndrome (OMIM:619472, 1/9)
- SERPINE1 (serpin family E member 1): Congenital plasminogen activator inhibitor type 1 deficiency (ORPHA:465, very rare)

Identifier: HP:0100310
Synonyms: Epidural haematoma; Epidural haemorrhage; Epidural hematoma; Extradural haematoma; Extradural hematoma
Parent terms: is a Intracranial hemorrhage
